Organism: Homo sapiens
Source: Enrichr library Elsevier Pathway Collection
Set type: genes taking part in a curated pathway
Resource: http://www.transgene.ru/disease-pathways/

Genes (21):
DKK1, LRP5, PDPK1, FRAT1, INSR, INS, EP300, RUNX2, IRS2, SLC2A4, GSK3B, TBC1D4, SOST, IRS1, AKT1, SGK1, AXIN1, LRP6, NR3C1, TP53, DVL1

Gene list: Dexamethasone Induced Diabetes
